Gene list: CTCF_HepG2_hg19_6 (part 3 of 3)
Species: Homo sapiens
Database: Harmonizome dataset ENCODE Transcription Factor Binding Site Profiles
Set type: transcription factor binding site profile
Association: gene-transcription factor binding site profile associations by binding of transcription factor near transcription start site of gene in cell line
Measurement: transcription factor DNA-binding by ChIP-seq

Genes, continued:
PRR23B, PRR23C, PRR29, PRR5, PRR5-ARHGAP8, PRRC2C, PRRT1, PRSS12, PRSS21, PRSS22, PRSS27, PRSS30P, PRSS33, PRSS35, PRSS48, PRSS50, PRSS56, PRUNE1, PSCA, PSD, PSD3, PSD4, PSEN2, PSENEN, PSG1,
PSG10P, PSG11, PSG2, PSG3, PSG5, PSG6, PSG7, PSG9, PSMA1, PSMA4, PSMA6, PSMA7, PSMB11, PSMB3, PSMB4, PSMB7, PSMB8, PSMC3IP, PSMC4, PSMC5, PSMD1, PSMD11, PSMD14, PSMD3, PSMD4,
PSMD6, PSMD9, PSME1, PSME2, PSME3, PSMF1, PSMG2, PSMG3, PSMG4, PSORS1C2, PSRC1, PSTK, PSTPIP2, PTBP3, PTCD2, PTDSS2, PTGDS, PTGER1, PTGR1, PTH2, PTH2R, PTHLH, PTK2, PTK2B, PTK6,
PTMA, PTMS, PTP4A1, PTP4A2, PTPN1, PTPN11, PTPN14, PTPN18, PTPN4, PTPN6, PTPN9, PTPRA, PTPRCAP, PTPRE, PTPRF, PTPRG, PTPRH, PTPRK, PTPRM, PTPRS, PTPRT, PTPRU, PTRHD1, PTTG1IP, PUDP,
PUM2, PURA, PUS7L, PVR, PVRIG, PWWP2A, PWWP2B, PXDC1, PXDNL, PXN, PXT1, PXYLP1, PYCR1, PYCR3, PYGB, PYGO2, PYM1, PYROXD1, QDPR, QPCT, QPCTL, QRFP, QRICH1, QSER1, QTMAN,
QTRT1, R3HCC1, R3HCC1L, R3HDM1, R3HDML, RAB11A, RAB11FIP2, RAB11FIP3, RAB11FIP5, RAB12, RAB13, RAB14, RAB1A, RAB1B, RAB21, RAB23, RAB24, RAB27A, RAB2B, RAB32, RAB33B, RAB34, RAB3A, RAB3IL1, RAB3IP,
RAB4A, RAB5IF, RAB6A, RAB8A, RABAC1, RABEP1, RABEPK, RABGEF1, RABGGTA, RAC3, RAD1, RAD17, RAD21L1, RAD51, RAD51D, RAD51L3-RFFL, RAD52, RAD54L, RAD9A, RAD9B, RADIL, RAI1, RAI14, RALA, RALB,
RALBP1, RALGAPA1, RALGAPA2, RALGAPB, RALGDS, RALYL, RAMP1, RAN, RANBP1, RANBP10, RANBP2, RANBP9, RANGAP1, RAP1GAP, RAP2C, RAPGEF3, RAPGEF6, RARS1, RASA1, RASAL1, RASAL2, RASD1, RASGEF1A, RASGEF1C, RASGRF2,
RASGRP1, RASGRP2, RASIP1, RASL11A, RASSF5, RASSF7, RAVER1, RAVER2, RB1CC1, RBBP5, RBBP6, RBCK1, RBFA, RBIS, RBL1, RBM10, RBM12, RBM15, RBM15B, RBM17, RBM19, RBM22, RBM24, RBM25, RBM26,
RBM26-AS1, RBM3, RBM34, RBM38, RBM39, RBM45, RBM46, RBM48, RBM4B, RBM7, RBM8A, RBP1, RBPJL, RBPMS, RCAN2, RCC2, RCOR1, RCOR2, RCOR3, RCVRN, RD3, RDH10, RDH5, RDX, RECQL4,
REEP2, REEP3, REEP4, REEP5, REL, RELCH, RELL2, RELN, RELT, REPIN1, REPS1, RERE, RERG, REST, RET, RETREG2, RETREG3, REV1, REX1BD, REXO1, REXO2, RFESD, RFFL, RFK, RFPL2,
RFPL3, RFT1, RGCC, RGL2, RGL3, RGMA, RGMB, RGPD5, RGPD8, RGS10, RGS2, RGS20, RGS3, RGS6, RGS9, RHBDL2, RHCG, RHOBTB1, RHOBTB3, RHOC, RHOF, RHOG, RHOJ, RHOQ, RHOT1,
RHOT2, RHOV, RIC8B, RICTOR, RIF1, RIGI, RILP, RILPL1, RILPL2, RIMS3, RIN1, RIN2, RINL, RINT1, RIOK1, RIPK2, RIPK4, RIPOR3, RMC1, RMDN1, RMI1, RMRP, RNASE7, RNASE8, RNASEH2A,
RNASET2, RND1, RND2, RND3, RNF122, RNF123, RNF126, RNF139, RNF141, RNF144A, RNF146, RNF150, RNF207, RNF214, RNF215, RNF216, RNF216P1, RNF217-AS1, RNF224, RNF24, RNF31, RNF38, RNF39, RNF40, RNF41,
RNF43, RNF44, RNF7, RNLS, RNPEP, RNU11, RNU12, RNU4ATAC, RNU5D-1, RNU5E-1, RO60, ROBO2, ROBO3, ROBO4, ROCK2, ROM1, ROMO1, ROPN1L, ROR1, ROR2, RORC, RP9, RP9P, RPAP2, RPAP3,
RPF1, RPF2, RPGR, RPIA, RPL10, RPL10A, RPL10L, RPL11, RPL18, RPL18A, RPL22, RPL23A, RPL23AP82, RPL26, RPL26L1, RPL27, RPL27A, RPL29, RPL3, RPL31, RPL32, RPL32P3, RPL35, RPL36, RPL36A,
RPL36A-HNRNPH2, RPL36AL, RPL37A, RPL38, RPL39, RPL39L, RPL3L, RPL41, RPL5, RPL7, RPLP0, RPLP2, RPN2, RPP14, RPP25L, RPP30, RPP40, RPRD1B, RPRD2, RPRM, RPRML, RPS10, RPS10-NUDT3, RPS14, RPS15,
RPS19, RPS19BP1, RPS20, RPS23, RPS26, RPS27A, RPS28, RPS29, RPS3, RPS3A, RPS4X, RPS6KA1, RPS6KA2, RPS6KB2, RPS8, RPSA, RPUSD2, RRAD, RRAGA, RRAGB, RRBP1, RREB1, RRH, RRM2, RRP1,
RRP12, RRP8, RRP9, RRS1, RSAD1, RSBN1, RSBN1L, RSF1, RSKR, RSL24D1, RSPH3, RSPH4A, RSPH6A, RSRP1, RTCB, RTEL1, RTEL1-TNFRSF6B, RTKN, RTL10, RTL9, RTN3, RTN4, RTN4R, RTN4RL1, RTN4RL2,
RTP3, RUBCN, RUFY2, RUFY4, RUNDC1, RUSC1-AS1, RUSC2, RUVBL2, RWDD3, RXFP3, RXRA, RYR2, S100A1, S100A11, S100A4, S100P, S1PR2, SAA3P, SAAL1, SACK1D, SACK1G, SACK1H, SACM1L, SAE1, SALL1,
SALL4, SAMD1, SAMD10, SAMD11, SAMD15, SAMD4A, SAMD4B, SAMD5, SAMD8, SAP25, SAR1B, SARAF, SARM1, SARS2, SART3, SASH1, SAT1, SATB2, SATL1, SAV1, SAXO4, SAXO5, SAXO6, SBDS, SBDSP1,
SBF1, SBK2, SBK3, SCAF1, SCAF11, SCAF4, SCAF8, SCAI, SCAMP1, SCAND1, SCAND3, SCAP, SCARA5, SCARB1, SCARF2, SCARNA11, SCARNA16, SCARNA17, SCARNA2, SCARNA20, SCG2, SCGB1C1, SCGB2A1, SCGB2A2, SCGB3A1,
SCMH1, SCML2, SCN2A, SCN3A, SCN5A, SCN8A, SCN9A, SCNN1A, SCNN1G, SCO1, SCO2, SCPEP1, SCRIB, SCRN2, SCRT1, SCUBE2, SCYL2, SDC1, SDC2, SDCBP2, SDF2L1, SDF4, SDHA, SDHAF2, SDHAF3,
SDHAP3, SDHC, SDHD, SDK1, SDK2, SEC11A, SEC11C, SEC13, SEC14L1, SEC14L5, SEC16A, SEC22A, SEC22C, SEC23A, SEC24B, SEC24B-AS1, SEC31A, SEC31B, SEC61A2, SEC61B, SEC62, SECISBP2, SECISBP2L, SECTM1, SEL1L3,
SELENOI, SELENOM, SELENOS, SELENOT, SELENOV, SELL, SEM1, SEMA3C, SEMA3F, SEMA3G, SEMA4B, SEMA4C, SEMA5A, SEMA5B, SEMA6A, SEMA6B, SENP1, SENP3, SENP3-EIF4A1, SEPHS2, SEPT5-GP1BB, SEPTIN10, SEPTIN11, SEPTIN12, SEPTIN2,
SEPTIN4, SEPTIN5, SEPTIN6, SEPTIN7, SEPTIN8, SEPTIN9, SERAC1, SERF2, SERGEF, SERHL2, SERINC3, SERPINA11, SERPINA5, SERPINA7, SERPINB1, SERPIND1, SERPINE1, SERPINE2, SERTAD1, SERTAD2, SERTAD3, SETBP1, SETD1A, SETD2, SETD3,
SETD6, SETDB2, SEZ6L2, SF3A2, SF3A3, SFI1, SFN, SFPQ, SFR1, SFRP4, SFT2D3, SFTPA1, SFTPA2, SFXN2, SFXN3, SFXN5, SGCE, SGCZ, SGF29, SGMS1, SGO2, SGPL1, SGPP1, SGSH, SGSM2,
SH2B1, SH2B2, SH2B3, SH2D3A, SH2D3C, SH2D4A, SH2D5, SH2D6, SH3BGRL3, SH3BP1, SH3BP5L, SH3GL1, SH3GLB1, SH3GLB2, SH3KBP1, SH3PXD2B, SH3RF1, SH3RF3, SHB, SHBG, SHCBP1, SHOC2, SHPK, SHROOM1, SHTN1,
SIAH2, SIDT1, SIGIRR, SIGLECL1, SIK1, SIK2, SIK3, SIPA1, SIRT4, SIRT5, SIT1, SIX1, SIX4, SIX5, SKIC3, SKIL, SLA, SLAIN2, SLC10A3, SLC11A2, SLC12A4, SLC12A5, SLC12A9, SLC13A2, SLC13A5,
SLC14A1, SLC14A2, SLC15A4, SLC16A1, SLC16A11, SLC16A14, SLC16A2, SLC16A3, SLC16A5, SLC16A6, SLC16A9, SLC17A1, SLC17A5, SLC17A9, SLC18A1, SLC18B1, SLC19A2, SLC1A4, SLC20A1, SLC22A11, SLC22A23, SLC22A3, SLC22A31, SLC22A4, SLC22A8,
SLC23A3, SLC24A3, SLC25A1, SLC25A10, SLC25A15, SLC25A17, SLC25A18, SLC25A19, SLC25A20, SLC25A21, SLC25A22, SLC25A23, SLC25A30, SLC25A34, SLC25A36, SLC25A37, SLC25A38, SLC25A4, SLC25A40, SLC25A41, SLC25A42, SLC25A44, SLC25A45, SLC25A48, SLC25A5,
SLC25A5-AS1, SLC25A51, SLC26A11, SLC26A2, SLC26A4, SLC26A5, SLC26A6, SLC27A2, SLC27A4, SLC28A2, SLC29A1, SLC29A3, SLC2A10, SLC2A11, SLC2A13, SLC2A4, SLC2A4RG, SLC2A8, SLC30A1, SLC30A3, SLC30A4, SLC30A5, SLC30A9, SLC31A2, SLC32A1,
SLC33A1, SLC33A2, SLC34A1, SLC35B1, SLC35B2, SLC35B4, SLC35C1, SLC35E2A, SLC35E4, SLC35F1, SLC35F2, SLC35F5, SLC35G2, SLC36A1, SLC37A2, SLC37A4, SLC38A10, SLC38A2, SLC38A4, SLC38A5, SLC38A7, SLC39A1, SLC39A11, SLC39A13, SLC39A14,
SLC39A3, SLC39A4, SLC39A8, SLC40A1, SLC43A2, SLC44A1, SLC44A3, SLC46A1, SLC48A1, SLC4A1, SLC4A1AP, SLC4A2, SLC4A3, SLC4A8, SLC4A9, SLC50A1, SLC52A1, SLC52A3, SLC5A10, SLC5A2, SLC5A3, SLC5A5, SLC5A6, SLC60A2, SLC61A1,
SLC66A3, SLC67A1-AS, SLC6A17, SLC6A4, SLC6A6, SLC6A8, SLC6A9, SLC75A1, SLC7A2, SLC7A5P1, SLC7A5P2, SLC7A6, SLC7A6OS, SLC7A7, SLC7A9, SLC9A1, SLC9A4, SLC9A5, SLC9A7, SLC9A8, SLC9B2, SLC9C1, SLC9D1, SLCO3A1, SLCO4C1,
SLF1, SLFN5, SLFNL1, SLIRP, SLIRP-OT1, SLIT3, SLITRK2, SLITRK5, SLMAP, SLTM, SLURP1, SLX4IP, SMAD2, SMAD3, SMAD4, SMAD7, SMAGP, SMARCA1, SMARCA2, SMARCAL1, SMARCC2, SMARCD1, SMARCD2, SMC6, SMCO4,
SMG1, SMG7-AS1, SMIM11, SMIM12, SMIM13, SMIM20, SMIM29, SMIM3, SMIM45, SMIM5, SMIM7, SMIM8, SMNDC1, SMOC1, SMPD2, SMPD4, SMPDL3A, SMTN, SMTNL2, SMUG1, SMURF2, SMYD3, SMYD5, SNAI1, SNAI2,
SNAI3, SNAP29, SNAPC1, SNAPC2, SNAPC3, SNAPC4, SNAPC5, SNAR-E, SNAR-G1, SNAR-G2, SNAR-H, SNAR-I, SNHG11, SNHG20, SNHG4, SNHG7, SNORA13, SNORA17A, SNORA17B, SNORA24, SNORA37, SNORA3A, SNORA52, SNORA6, SNORA70,
SNORA71D, SNORA71E, SNORA7A, SNORA80B, SNORA84, SNORC, SNORD111B, SNORD115-47, SNORD115-48, SNORD124, SNORD126, SNORD139, SNORD15A, SNORD1C, SNORD32A, SNORD33, SNORD34, SNORD35A, SNORD36A, SNORD36C, SNORD38A, SNORD38B, SNORD42A, SNORD42B, SNORD43,
SNORD46, SNORD4B, SNORD51, SNORD54, SNORD55, SNORD60, SNORD8, SNORD83A, SNORD83B, SNORD89, SNORD95, SNORD96A, SNRK, SNRNP25, SNRNP27, SNRNP40, SNRPB2, SNRPC, SNRPD1, SNRPD2, SNRPD3, SNRPE, SNRPG, SNTA1, SNUPN,
SNW1, SNX1, SNX10, SNX11, SNX13, SNX15, SNX16, SNX17, SNX18, SNX19, SNX22, SNX25, SNX30, SNX33, SNX5, SNX8, SOAT1, SOCS1, SOCS2, SOCS3, SOCS4, SOCS5, SOD2, SOD3, SOFU1,
SORCS2, SORCS3, SORL1, SORT1, SOS1, SOST, SOWAHC, SOX12, SOX13, SOX15, SOX18, SOX21, SOX9, SP1, SP4, SP5, SP8, SP9, SPACDR, SPAG1, SPAG4, SPAG7, SPAG8, SPAG9, SPART-AS1,
SPAST, SPATA12, SPATA17, SPATA2, SPATA20, SPATA24, SPATA2L, SPATA31E1, SPATA6L, SPATS2, SPC24, SPDL1, SPECC1, SPECC1L, SPEF1, SPEF2, SPEG, SPG11, SPG7, SPHK1, SPHK2, SPICE1, SPIDR, SPIN1, SPIN2B,
SPINDOC, SPINK2, SPINK7, SPIRE2, SPMIP4, SPMIP8, SPNS1, SPO11, SPOCD1, SPOCK1, SPOPL, SPOUT1, SPP1, SPPL3, SPR, SPRED1, SPRED2, SPRR1B, SPRY1, SPRYD4, SPRYD7, SPSB2, SPSB4, SPTB, SPTBN1,
SPTLC2, SPTLC3, SPTSSA, SPTSSB, SQLE, SQOR, SQSTM1, SRBD1, SRC, SRCIN1, SRD5A3, SRF, SRFBP1, SRGAP1, SRGAP3, SRM, SRP19, SRP54, SRP9, SRPK2, SRPK3, SRRM2, SRRM3, SRRM4, SRRT,
SRSF10, SRSF11, SRSF2, SRSF3, SRSF4, SRSF5, SRSF6, SRSF8, SRSF9, SRXN1, SS18L1, SSBP1, SSBP3, SSBP4, SSH2, SSNA1, SSRP1, SSTR5, SSU72, SSX2IP, ST13, ST13P4, ST18, ST3GAL1, ST3GAL2,
ST3GAL5, ST6GAL1, ST6GALNAC1, ST6GALNAC2, ST6GALNAC4, ST8SIA1, ST8SIA5, STAG1, STAG2, STAG3L4, STAM2, STAMBP, STAMBPL1, STARD10, STARD13, STARD3, STARD7, STAT6, STAU2, STBD1, STC2, STEAP1, STEAP1B, STEAP2, STEAP3,
STIM1, STIM2, STING1, STIP1, STK10, STK17A, STK17B, STK25, STK26, STK3, STK32B, STK38L, STK39, STK4, STKLD1, STMN3, STMP1, STN1, STOML1, STPG1, STPG2, STRA13, STRA8, STRADB, STRAP,
STRIP2, STT3B, STUB1, STUM, STX10, STX11, STX12, STX16, STX16-NPEPL1, STX17, STX18, STX2, STX3, STX8, STXBP1, STXBP3, STXBP4, STYK1, STYX, STYXL1, SUB1, SUDS3, SUFU, SUGCT, SUGP1,
SUGT1, SUGT1P3, SULF2, SULT1A2, SULT1C2, SULT6B1, SUMF2, SUMO2, SUMO3, SUN1, SUN5, SUOX, SUPT3H, SUPT4H1, SUPT7L, SURF1, SURF2, SURF4, SUSD1, SUSD2, SUSD6, SUV39H2, SVIL, SVIP, SWAP70,
SYCE3, SYMPK, SYN3, SYNCRIP, SYNE2, SYNGAP1, SYNJ2, SYNM, SYNPO2, SYNRG, SYPL2, SYS1, SYS1-DBNDD2, SYT12, SYT17, SYT7, SYT8, SYTL2, TAB1, TAB2, TACC3, TACR1, TADA1, TADA2B, TAF10,
TAF13, TAF15, TAF1B, TAF1C, TAF3, TAF6L, TAF7, TAF9, TAFA2, TAFA3, TAFA4, TAGLN, TAMM41, TANGO2, TANGO6, TAOK2, TARS2, TARS3, TAS1R1, TAS2R38, TASOR2, TATDN1, TATDN3, TBC1D10A, TBC1D10B,
TBC1D14, TBC1D16, TBC1D20, TBC1D21, TBC1D22B, TBC1D23, TBC1D24, TBC1D25, TBC1D2B, TBC1D4, TBC1D7, TBC1D8, TBC1D9B, TBCE, TBPL1, TBR1, TBX1, TBX10, TBX2, TBX21, TBX3, TBX6, TCAF1, TCAM1P, TCAP,
TCEA2, TCEAL1, TCERG1, TCERG1L, TCF12, TCF7L1, TCHP, TCN2, TCP1, TCP11, TCTN1, TCTN3, TDP1, TDP2, TDRD12, TDRD3, TDRD7, TDRKH, TEAD3, TEAD4, TEDC1, TEF, TEFM, TEKT2, TEKT4,
TELO2, TEN1, TEN1-CDK3, TENT2, TENT5A, TERC, TERF1, TERF2, TESC, TESK1, TEX19, TEX2, TEX22, TEX26, TEX261, TEX264, TEX55, TF, TFAM, TFAP2A, TFAP2C, TFAP2E, TFAP4, TFE3, TFEB,
TFG, TFIP11, TGFA, TGFB1, TGFB1I1, TGFB3, TGFBI, TGFBR2, TGFBRAP1, TGIF2, TGIF2-RAB5IF, TGM2, TGS1, TH, THADA, THAP10, THAP11, THAP12, THAP2, THAP3, THAP8, THBD, THBS1, THBS3, THEM4,
THEM6, THOC2, THOC5, THRAP3, THRB, THSD1P1, THUMPD1, THYN1, TICAM2, TIGD1, TIGD2, TIGD3, TIGD4, TIGD6, TIMCC, TIMELESS, TIMM22, TIMM44, TIMM8B, TIMP2, TINCR, TINF2, TIPARP, TIPARP-AS1, TIPE2,
TIPRL, TIRAP, TJP1, TJP2, TJP3, TK1, TK2, TKFC, TLCD1, TLCD3B, TLCD4-RWDD3, TLCD5, TLE1, TLE3, TLE4, TLL2, TLN1, TLN2, TLR1, TLR10, TLR3, TLR6, TLR9, TM2D3, TM4SF18,
TM4SF20, TM6SF2, TM7SF2, TM7SF3, TM9SF3, TMBIM1, TMBIM4, TMBIM6, TMC5, TMC7, TMCC2, TMCO1, TMCO4, TMCO6, TMED1, TMED3, TMED5, TMED8, TMEFF1, TMEM102, TMEM105, TMEM106A, TMEM106C, TMEM108, TMEM114,
TMEM116, TMEM120A, TMEM121, TMEM121B, TMEM123, TMEM127, TMEM129, TMEM134, TMEM135, TMEM141, TMEM144, TMEM145, TMEM14C, TMEM150A, TMEM150C, TMEM158, TMEM161A, TMEM167B, TMEM170A, TMEM175, TMEM179B, TMEM18, TMEM181, TMEM184A, TMEM185B,
TMEM186, TMEM192, TMEM200B, TMEM200C, TMEM201, TMEM205, TMEM208, TMEM214, TMEM216, TMEM217, TMEM219, TMEM221, TMEM222, TMEM229B, TMEM230, TMEM235, TMEM237, TMEM239, TMEM242, TMEM243, TMEM248, TMEM250, TMEM253, TMEM255A, TMEM255B,
TMEM260, TMEM263, TMEM266, TMEM267, TMEM272, TMEM31, TMEM33, TMEM38A, TMEM39B, TMEM41A, TMEM41B, TMEM42, TMEM43, TMEM44, TMEM45A, TMEM50A, TMEM50B, TMEM51, TMEM51-AS1, TMEM52, TMEM60, TMEM63A, TMEM63B, TMEM64, TMEM65,
TMEM68, TMEM70, TMEM74B, TMEM80, TMEM82, TMEM92, TMEM94, TMEM95, TMEM97, TMOD1, TMOD4, TMPO, TMPRSS9, TMSB10, TMT1B, TMTC2, TMTC4, TMX4, TNFAIP2, TNFAIP3, TNFAIP8, TNFAIP8L2-SCNM1, TNFRSF10D, TNFRSF11A, TNFRSF12A,
TNFRSF13C, TNFRSF14, TNFRSF18, TNFRSF19, TNFRSF21, TNFRSF25, TNFRSF9, TNFSF12, TNFSF12-TNFSF13, TNFSF13, TNIP2, TNK1, TNK2, TNNI2, TNNT2, TNNT3, TNR, TNS1, TNS2, TNS3, TNS4, TOGARAM1, TOLLIP, TOM1L1, TOMM20L,
TOMM22, TOMM34, TOMM40, TOMM40L, TOMM6, TOMM7, TONSL, TOP2A, TOPBP1, TOPORS, TOR1AIP1, TOR1B, TOR2A, TOR4A, TOX, TOX3, TOX4, TP53, TP53BP1, TP53BP2, TP53I11, TP53I13, TP53I3, TP53INP2, TPBG,
TPCN1, TPD52, TPD52L1, TPD52L2, TPGS1, TPGS2, TPH2, TPI1, TPM1, TPM4, TPMT, TPPP3, TPR, TPRA1, TPRG1L, TPST1, TPT1, TPX2, TRA2B, TRABD, TRABD2A, TRADD, TRAF1, TRAF2, TRAF3IP2,
TRAF6, TRAK2, TRAM1, TRAM1L1, TRAM2, TRAPPC10, TRAPPC12, TRAPPC2L, TRAPPC3, TRAPPC5, TRAPPC6A, TRAPPC6B, TREH, TREX1, TRH, TRIAP1, TRIB1, TRIB2, TRIB3, TRIL, TRIM13, TRIM14, TRIM17, TRIM35, TRIM38,
TRIM4, TRIM45, TRIM46, TRIM47, TRIM5, TRIM65, TRIM71, TRIM8, TRIO, TRIP10, TRIP13, TRIP4, TRIR, TRMO, TRMT11, TRMT112, TRMT2A, TRMT61B, TRNP1, TRO, TRPC1, TRPC3, TRPC4, TRPC4AP, TRPC7,
TRPM7, TRPT1, TRPV2, TRRAP, TSACC, TSC2, TSC22D2, TSC22D3, TSEN34, TSEN54, TSFM, TSGA10, TSGA10IP, TSHR, TSKS, TSKU, TSLIG3A, TSLIG3C, TSN, TSNAXIP1, TSPAN12, TSPAN15, TSPAN16, TSPAN33, TSPAN4,
TSPAN6, TSPOAP1, TSPYL1, TSPYL6, TSR1, TSSC4, TSSK6, TST, TTC13, TTC19, TTC21B, TTC22, TTC29, TTC3, TTC31, TTC32, TTC33, TTC39B, TTC5, TTC7A, TTC7B, TTC9B, TTC9C, TTF2, TTI1,
TTLL1, TTLL10, TTLL11, TTLL12, TTLL3, TTLL4, TTPAL, TTYH1, TTYH2, TUBA1B, TUBA4A, TUBA4B, TUBB2A, TUBB2B, TUBB3, TUBB4B, TUBBP5, TUBE1, TUBG1, TUBGCP2, TUBGCP3, TUBGCP4, TUBGCP6, TUFM, TUFT1,
TUG1, TULP2, TUT4, TWF1, TWF2, TWNK, TWSG1, TXNDC16, TXNDC9, TXNIP, TXNL4A, TXNRD1, TXNRD2, TYRO3, TYSND1, TYW1, TYW1B, TYW2, TYW3, TYW5, U2AF1, U2AF1L4, U2AF2, UBA6, UBAC1,
UBAC2, UBAC2-AS1, UBALD1, UBASH3B, UBC, UBE2A, UBE2D1, UBE2D4, UBE2E3, UBE2G1, UBE2G2, UBE2J2, UBE2L6, UBE2O, UBE2Q1, UBE2Q2P1, UBE2R2, UBE2T, UBE2W, UBE2Z, UBE3A, UBE3D, UBE4B, UBFD1, UBIAD1,
UBL7, UBOX5, UBQLN1, UBQLN3, UBQLN4, UBR2, UBR3, UBR5, UBR7, UBTD2, UBTF, UBXN1, UBXN4, UCHL3, UCHL5, UCK2, UCKL1, UGGT1, UGP2, UGT1A5, UGT2A3, UGT2B15, UIMC1, ULBP3, ULK2,
ULK3, UMODL1-AS1, UNC119, UNC13B, UNC13D, UNC45A, UNC50, UNC5B, UNC5CL, UNC79, UNK, UNKL, UPF1, UPK2, UPK3A, UQCC2, UQCC4, UQCR11, UQCRB, UQCRC1, UQCRC2, UQCRH, UQCRQ, URB1, URB1-DT,
URGCP, URGCP-MRPS24, UROC1, USB1, USF2, USH1G, USO1, USP1, USP12, USP13, USP14, USP15, USP16, USP2, USP22, USP27X, USP3, USP32, USP35, USP38, USP4, USP42, USP43, USP47, USP48,
USP53, USP7, USPL1, UST, UTP14C, UTP23, UTP25, UTP3, UTP6, VAMP4, VASP, VAV1, VAV2, VAX2, VBP1, VCF1, VCF2, VCL, VCP, VDR, VEGFA, VEGFB, VEGFD, VEZF1, VEZT,
VGLL2, VHL, VIM, VIPAS39, VIRMA, VKORC1, VMA22, VMO1, VNN1, VNN3P, VPS13C, VPS13D, VPS18, VPS25, VPS26A, VPS28, VPS29, VPS33A, VPS35, VPS35L, VPS36, VPS37A, VPS37D, VPS4A, VPS72,
VPS8, VRK2, VSIG10L, VSIR, VSNL1, VSTM2B, VSTM2L, VSX1, VTA1, VTI1A, VTI1B, VTN, VTRNA1-2, VWA2, VWA5B2, VWCE, WAC, WAPL, WARS1, WARS2, WASF1, WASF2, WASH2P, WASL, WBP1,
WBP2, WBP4, WDFY1, WDFY2, WDFY3, WDFY3-AS2, WDHD1, WDR18, WDR19, WDR20, WDR25, WDR27, WDR3, WDR33, WDR38, WDR41, WDR44, WDR45B, WDR5, WDR59, WDR6, WDR62, WDR70, WDR73, WDR74,
WDR75, WDR82, WDR86, WDR88, WDR89, WDR90, WDR97, WDTC1, WFDC10A, WFDC2, WFDC3, WFDC9, WIPF2, WNK1, WNK4, WNT1, WNT10B, WNT11, WNT2B, WNT3A, WNT7A, WNT7B, WNT8A, WNT9A, WNT9B,
WRAP73, WRNIP1, WSCD1, WSCD2, WWC1, WWC2, WWC2-AS2, WWC3, WWOX, WWTR1-AS1, XDH, XIAP, XKR8, XKR9, XPNPEP3, XPO5, XPR1, XRCC5, XTBD1, XXYLT1, XYLB, YAF2, YAP1, YARS2, YBEY,
YBX2, YBX3, YDJC, YIF1A, YJU2, YKT6, YLPM1, YME1L1, YOD1, YPEL2, YPEL5, YTHDC2, YTHDF1, YTHDF2, YWHAB, YWHAG, YWHAH, YWHAH-AS1, YY1, ZAR1L, ZBBX, ZBED3, ZBED5, ZBTB11, ZBTB14,
ZBTB17, ZBTB21, ZBTB33, ZBTB34, ZBTB39, ZBTB4, ZBTB42, ZBTB45, ZBTB47, ZBTB48, ZBTB6, ZBTB7B, ZC3H10, ZC3H12A, ZC3H12C, ZC3H12D, ZC3H13, ZC3H15, ZC3H3, ZC3H6, ZC3H7A, ZC3H7B, ZC3HAV1, ZC4H2, ZCCHC12,
ZCCHC17, ZCCHC18, ZCCHC3, ZCCHC4, ZCCHC9, ZDHHC1, ZDHHC13, ZDHHC14, ZDHHC18, ZDHHC22, ZDHHC4, ZDHHC5, ZDHHC6, ZDHHC8BP, ZEB1, ZEB1-AS1, ZEB2, ZEB2-AS1, ZFAND4, ZFAND5, ZFAND6, ZFC3H1, ZFHX3, ZFP14, ZFP36L1,
ZFP36L2, ZFP42, ZFP62, ZFP64, ZFP69B, ZFP91, ZFP91-CNTF, ZFPM1, ZFTA, ZFTRAF1, ZFX, ZFY, ZFYVE16, ZFYVE9, ZGPAT, ZGRF1, ZHX1, ZHX1-C8orf76, ZHX2, ZIC2, ZIK1, ZKSCAN1, ZKSCAN2, ZKSCAN8, ZMIZ1,
ZMYM2, ZMYM3, ZMYND10, ZNF114, ZNF133, ZNF134, ZNF14, ZNF140, ZNF142, ZNF143, ZNF165, ZNF180, ZNF184, ZNF185, ZNF20, ZNF202, ZNF212, ZNF219, ZNF221, ZNF224, ZNF23, ZNF234, ZNF236, ZNF25, ZNF250,
ZNF251, ZNF256, ZNF266, ZNF268, ZNF274, ZNF280B, ZNF280C, ZNF281, ZNF282, ZNF292, ZNF3, ZNF319, ZNF322, ZNF324, ZNF335, ZNF337, ZNF34, ZNF341, ZNF346, ZNF350, ZNF354A, ZNF354B, ZNF383, ZNF385C, ZNF385D,
ZNF397, ZNF398, ZNF416, ZNF417, ZNF425, ZNF436, ZNF436-AS1, ZNF438, ZNF439, ZNF440, ZNF442, ZNF443, ZNF445, ZNF449, ZNF460, ZNF48, ZNF487, ZNF490, ZNF491, ZNF503, ZNF503-AS1, ZNF503-AS2, ZNF511, ZNF512, ZNF512B,
ZNF517, ZNF525, ZNF528, ZNF540, ZNF544, ZNF548, ZNF551, ZNF552, ZNF554, ZNF555, ZNF559, ZNF559-ZNF177, ZNF567, ZNF568, ZNF572, ZNF576, ZNF580, ZNF582, ZNF584, ZNF585A, ZNF592, ZNF593, ZNF594, ZNF600, ZNF607,
ZNF611, ZNF613, ZNF616, ZNF618, ZNF620, ZNF621, ZNF623, ZNF627, ZNF638, ZNF639, ZNF646, ZNF649, ZNF664, ZNF664-RFLNA, ZNF668, ZNF670, ZNF670-ZNF695, ZNF674, ZNF684, ZNF687, ZNF69, ZNF691, ZNF692, ZNF697, ZNF7,
ZNF70, ZNF700, ZNF702P, ZNF703, ZNF704, ZNF706, ZNF710, ZNF737, ZNF738, ZNF746, ZNF747, ZNF76, ZNF761, ZNF763, ZNF764, ZNF765, ZNF767P, ZNF768, ZNF77, ZNF771, ZNF772, ZNF775, ZNF777, ZNF778, ZNF781,
ZNF783, ZNF786, ZNF787, ZNF788P, ZNF791, ZNF808, ZNF813, ZNF821, ZNF829, ZNF83, ZNF833P, ZNF837, ZNF839, ZNF841, ZNF843, ZNF860, ZNF878, ZNF883, ZNHIT1, ZNHIT2, ZNHIT6, ZNRD2, ZNRF1, ZNRF2, ZPBP,
ZRANB2, ZRANB3, ZSCAN10, ZSCAN12, ZSCAN2, ZSCAN20, ZSCAN21, ZSCAN25, ZSCAN29, ZSWIM4, ZSWIM6, ZSWIM7, ZSWIM8, ZW10, ZXDB, ZXDC, ZYX, ZZZ3
